Organism: Homo sapiens
Source: Enrichr library GO Molecular Function 2026
Set type: genes annotated to a Gene Ontology molecular function
Resource: http://www.geneontology.org/

Genes (9):
INPP5D, INPP5J, INPP5K, INPPL1, PTEN, SYNJ1, SYNJ2, TPTE, TPTE2

Gene list: Phosphatidylinositol Trisphosphate Phosphatase Activity (GO:0034594)
